MYBBP1A
Homo sapiens, miEAA, miRTarBase mature

microRNAs (8):
hsa-miR-92a-3p, hsa-miR-3186-5p, hsa-miR-331-3p, hsa-miR-98-5p, hsa-miR-26b-5p, hsa-miR-183-5p, hsa-miR-30b-3p, hsa-miR-193b-3p
